# FOXJ1 (forkhead box J1)

Organism: Homo sapiens
Source: ChEA3 tissue library, urinary
Content: genes co-expressed with the factor in samples of this tissue

Co-expressed genes (300):
H4C6, KRTAP21-4P, H4C1, H3C8, H2BC9, CH507-254M2.6, CTAG1B, PRR20A, PRR20B, PRR20D, PRR20E, CLUHP8, RP11-589M2.1, RP13-279N23.2, DUX4L17, H2BC3, IFNL4, DUX4L18, NEFHP1, CTC-459F4.7, H2BC14, CHEK2P2, DUX4L25, PRR20C, H1-1,
TMEM278, KLF18, FGF3, RP11-402P6.15, ANHX, CTAG1A, C2CD4D, H3C7, H1-3, RP11-1212A22.7, ACE3P, RP11-632K20.6, RASSF10, DUX4L34, BPIFB3, H3C1, RP11-147B8.4, CLUHP11, DUX4L16, H4C2, RP11-358N4.3, H4C14, H2AC16, DUX4L19, CH17-248H7.3,
SIGLEC27P, ST6GALNAC2P1, H4C16, RP11-402P6.9, TH, DUX4L26, IFNL4P1, SNX18P2, CGB2, CRYGN, GOLGA6L2, FTLP13, TTLL8, RP11-492C2.1, MROH5, CTD-2557P19.4, H4C13, CRHR2, H4C11, H2AC21, KRTAP3-4P, CT476828.21, CT476828.5, RP11-250H24.2, PADI6,
H4C4, H2BC8, VWA3A, PWWP2B, CLXN, MED15P7, TRIM80P, H4C8, GRK1, PODXL2, DNAI2, CT476828.20, TSPY10, GAB4, RP11-374M1.10, RP5-1121H13.1, TEKT1, IGHVII-1-1, KIR3DL1, GOLGA6L16P, RP11-498M14.2, CYP2G2P, EXOGP1, MZB1, AQP12B,
NR2F6, SPATA31A3, GJD3, RP11-432M8.5, CRACR2B, H3C3, SPATA31E2P, OR2Z1, RP11-822E23.6, TMEM238, SLC37A2, U66059.29, TEKT2, PGAM1P13, CLDN9, FAM166AP5, HMGA1P5, PPP1R26P5, AC105342.1, ANKRD65, CU104787.1, AC079355.1, H4C3, H4C5, RPH3AL,
WDR95P, DUX4L9, KISS1, SLC7A15P, RP11-12A20.6, KIRREL2, HSD17B1, SNTG1, ORMDL3, COX5BP8, CEACAM16, C1QL1P1, CCDC134, SOWAHB, RP11-775L16.1, EPHB4, CARD9, SMUG1P1, KRT17P8, IRX1P1, REXO1L6P, ST14, SRMS, MED15P5, GRIN1,
LINC02914, FAM166AP6, NUP210, CLUHP5, RPL32, CST6, RP11-107C16.2, AC009477.7, FCHO1, CLDN3, PNPLA2, PTCHD3P2, PRSS41, PEG10, HID1, ACTL8, CCDC71, RAF1, CSHL1, CEBPA, SIGLEC21P, ZNF730, CNN2P7, SQSTM1P1, PATZ1,
MARK2P14, ARHGAP23P1, METRNL, ROCK1P1, DNM1P31, KIR2DS4, KRT8P36, SALL4P6, POTEM, OR10P1, POU3F1, INS-IGF2, RP11-578F21.4, MYO18B, ADAM2, RP11-216M21.1, RP11-962G15.2, RP11-460E7.8, EEF1A1P5, NUP210P1, CPA5, DAG1, RARRES2P7, CTD-2522B17.8, OR7E83P,
PTPRF, MGAT3, RP11-285M22.2, LMTK3, ADAMTS7P3, RP11-262H14.5, GUCY2D, OR2G2, RP11-760D2.10, TULP1, NKX1-1, DDX11L9, KIR2DP1, SPATA31E3P, RP11-173M1.3, CTD-2278I10.6, SIGLEC20P, LACTBL1, FGFRL1, CDC27P1, PRAMEF32P, PLEKHG6, REXO1L2P, CUL7, MEX3D,
C10orf120, ACKR2, LSR, EMID1, AC016908.1, MKRN2, FAM231C, CLEC18B, CRPPA, AC098831.4, AC018755.16, PLD3, CSPG4P3Y, DUX4L33, TBC1D28, RP11-685B14.3, MAGEA2B, SOHLH1, TMEM235, ARMC3, PPDPF, ARHGEF19, KLHL1, RP11-1360M22.10, FAM197Y8,
VENTXP2, AC062022.1, RCC2P3, KRT8P49, CRB3, AC009892.2, TEAD3, SLC38A9, CAPS, RP11-136C24.3, AC104057.1, PHLDB3, RAB11FIP4, TARS2P1, PRAMEF31P, IRF2BPL, OR6N1, SCUBE3, CENPB, LAMA1, OPCML, MROH4P, ZAN, C3orf36, LEMD2,
GPRIN2, HK2P1, CALML5, RP11-402P6.12, NEU1, RP11-554D14.1, RP11-1109M24.15, TNNC1, APOC2, DUX4L4, NOX5, CLCN1, DGCR2, AC009299.4, ADAMTS15, SLC38A10, FLRT3, PNCK, NF1P4, PPP1R37, RP11-321E2.2, RP11-366M4.14, ARF1P1, PDLIM1P3, OR4K14
